negative regulation of cardioblast differentiation
Homo sapiens, Harmonizome dataset GO Biological Process Annotations 2023

Any process that stops, prevents, or reduces the frequency, rate or extent of cardioblast differentiation, the process in which a relatively unspecialized mesodermal cell acquires the specialized structural and/or functional features of a cardioblast. A cardioblast is a cardiac precursor cell. It is a cell that has been committed to a cardiac fate, but will undergo more cell division rather than terminally differentiating. (Gene Ontology, GO_0051892)

Link: http://amigo.geneontology.org/amigo/term/GO_0051892
Set type: biological process
Association: gene-biological process associations from curated gene annotations
Measurement: association by literature curation

Genes (1):
PRICKLE1
